Organism: Rattus norvegicus
Source: Rat Genome Database disease ontology annotations
Evidence codes: ISO sequence orthology

Genes annotated directly (1):
- Flt4 (Fms related receptor tyrosine kinase 4): ISO from OMIM; ISO from ClinVar PMID:20301417

Disease: Congenital Heart Defects, Multiple Types, 7
Identifier: DOID:9001525
Synonyms: CHTD7
Parent terms: is a tetralogy of Fallot; is a Congenital Heart Defects, Multiple Types
